disulfiram
Homo sapiens, DSigDB

Evidence: approved drug, PubChem bioassay activity

Targets (76):
- ABCB1 (ATP binding cassette subfamily B member 1)
- ABHD5 (abhydrolase domain containing 5, lysophosphatidic acid acyltransferase): IC50 1.622 uM; IC50 6.959 uM
- ADORA3 (adenosine A3 receptor): IC50 0.356 uM
- ADRA2A (adrenoceptor alpha 2A): IC50 4.904 uM
- ADRA2B (adrenoceptor alpha 2B): IC50 3.218 uM
- ADRB2 (adrenoceptor beta 2): Potency 0.6513 uM
- AGTR1 (angiotensin II receptor type 1): IC50 6.637 uM
- AHR (aryl hydrocarbon receptor)
- ALDH1A1 (aldehyde dehydrogenase 1 family member A1): Potency 0.0891 uM; Potency 0.1 uM; Potency 0.1778 uM; Potency 0.1995 uM
- ALDH2 (aldehyde dehydrogenase 2 family member)
- APLNR (apelin receptor): IC50_Mean 2.63 uM
- APP (amyloid beta precursor protein)
- AR (androgen receptor): Potency 0.0992 uM; Potency 0.123 uM; Potency 0.2169 uM; Potency 0.266 uM
- ATAD5 (ATPase family AAA domain containing 5): Potency 11.8832 uM; Potency 13.6854 uM; ATAD5 Potency (uM) 18.1246 uM; Potency 18.3489 uM
- CBFB (core-binding factor subunit beta): Potency 0.2818 uM; Potency 0.7943 uM
- CBR3 (carbonyl reductase 3)
- CBX1 (chromobox 1): Potency 17.7828 uM; Potency 28.1838 uM
- CCR2 (C-C motif chemokine receptor 2): IC50 2.468 uM
- CCR4 (C-C motif chemokine receptor 4): IC50 8.395 uM
- CCR5 (C-C motif chemokine receptor 5): IC50 23.661 uM
- CCR6 (C-C motif chemokine receptor 6)
- CFTR (CF transmembrane conductance regulator)
- CHRM1 (cholinergic receptor muscarinic 1)
- CXCR2 (C-X-C motif chemokine receptor 2): IC50 6.013 uM
- CXCR6 (C-X-C motif chemokine receptor 6)
- CYP19A1 (cytochrome P450 family 19 subfamily A member 1): Potency 0.0352 uM; Potency 0.0686 uM; Potency 0.1679 uM
- CYP1A2 (cytochrome P450 family 1 subfamily A member 2): IC50 4.0 uM
- CYP2C19 (cytochrome P450 family 2 subfamily C member 19): Potency 0.7943 uM; Potency 5.0119 uM
- CYP2C9 (cytochrome P450 family 2 subfamily C member 9): Potency 0.3981 uM; Potency 2.5119 uM
- CYP3A4 (cytochrome P450 family 3 subfamily A member 4): Potency 7.9433 uM; Potency 15.8489 uM
- DRD1 (dopamine receptor D1): IC50 2.158 uM
- DRD2 (dopamine receptor D2): IC50 23.018 uM
- DRD3 (dopamine receptor D3): IC50 1.084 uM
- DRD4 (dopamine receptor D4): IC50 3.15 uM
- GFER (growth factor, augmenter of liver regeneration)
- GLS (glutaminase): Potency 7.9433 uM
- GMNN (geminin DNA replication inhibitor): Potency 0.0151 uM; Potency 0.03 uM; Potency 0.1066 uM; Potency 0.206 uM
- HPGD (15-hydroxyprostaglandin dehydrogenase): Potency 2.5119 uM; Potency 2.8184 uM; Potency 3.1623 uM; Potency 3.9811 uM
- HSP90AA1 (heat shock protein 90 alpha family class A member 1): AC50_uM 5.178 uM
- HSPB1 (heat shock protein family B (small) member 1): Ratio Potency (uM) 0.0419981 uM; Ratio Potency (uM) 0.152891 uM; Ratio Potency (uM) 0.749722 uM
- HTR2B (5-hydroxytryptamine receptor 2B): IC50 34.547 uM
- HTR6 (5-hydroxytryptamine receptor 6): IC50 16.001 uM
- IL1B (interleukin 1 beta)
- MAOA (monoamine oxidase A): IC50 13.734 uM
- MAPK3 (mitogen-activated protein kinase 3): IC50 1.51 uM
- MGLL (monoglyceride lipase): IC50 1.25893 uM
- MPHOSPH8 (M-phase phosphoprotein 8): Potency 10.0 uM
- MTOR (mechanistic target of rapamycin kinase): Potency 1.8493 uM
- NFE2L2 (NFE2 like bZIP transcription factor 2): Potency 0.077 uM; Potency 27.306 uM
- NFKB1 (nuclear factor kappa B subunit 1): Potency 7.0795 uM
- NLRP1 (NLR family pyrin domain containing 1)
- NOD1 (nucleotide binding oligomerization domain containing 1)
- NR1I2 (nuclear receptor subfamily 1 group I member 2): Potency 70.7946 uM
- NR2E3 (nuclear receptor subfamily 2 group E member 3)
- OPRK1 (opioid receptor kappa 1): IC50 6.103 uM
- OPRM1 (opioid receptor mu 1): IC50 3.511 uM
- PHOSPHO1 (phosphoethanolamine/phosphocholine phosphatase 1)
- PIP4K2A (phosphatidylinositol-5-phosphate 4-kinase type 2 alpha)
- PLIN1 (perilipin 1): IC50 6.959 uM
- PLIN5 (perilipin 5): IC50 1.622 uM
- PLK1 (polo like kinase 1): Potency 0.8437 uM
- PPARD (peroxisome proliferator activated receptor delta): Potency 0.0871 uM
- PPARG (peroxisome proliferator activated receptor gamma): Ratio Potency (uM) 15.4845 uM
- PRMT1 (protein arginine methyltransferase 1)
- PTGER2 (prostaglandin E receptor 2)
- RGS4 (regulator of G protein signaling 4): Potency 1.0621 uM
- RUNX1 (RUNX family transcription factor 1): Potency 0.2818 uM; Potency 0.7943 uM
- SLC6A3 (solute carrier family 6 member 3): IC50 4.637 uM
- SMARCA2 (SWI/SNF related BAF chromatin remodeling complex subunit ATPase 2)
- STK33 (serine/threonine kinase 33)
- TAAR1 (trace amine associated receptor 1)
- TDP1 (tyrosyl-DNA phosphodiesterase 1): Potency 0.0206 uM; Potency 0.0326 uM; Potency 0.0447 uM; Potency 0.0531 uM
- THPO (thrombopoietin): Potency 0.3981 uM
- TP53 (tumor protein p53): Potency 6.2563 uM
- TRPA1 (transient receptor potential cation channel subfamily A member 1): EC50 3.0 uM
- VDR (vitamin D receptor): Potency 1.2589 uM; Potency 3.1623 uM; Potency 5.0119 uM; Potency 11.2202 uM
